Gene list: git1
Species: Homo sapiens
Database: Harmonizome dataset GeneRIF Biological Term Annotations
Description: G protein-coupled receptor kinase interacting ArfGAP 1.  (NCBI Entrez Gene Database, 28964)
Set type: biological term
Association: gene-biological term associations from literature-supported statements describing functions of genes
Measurement: association by literature curation

Genes (22):
TGFB1I1 AGT PXN RAC3 PRKD3 MIR149 EGF GIT1 MAPK1 GRB2 RHOA ENTR1 MAT2B MIR491 ITGB3 ARHGEF7 MAPK3 ARF6 PLCG1 SRC WASF2 ITGA2B
